LHFPL3 (Homo sapiens): relations recorded in curated interaction databases

LHFPL3 interacts with PIGP (IntAct/BioGRID) [PMID 32296183]; RNF24 (IntAct/BioGRID) [PMID 32296183]; TNFSF14 (IntAct/BioGRID) [PMID 32296183].